# BELANTAMAB MAFODOTIN-BLMF

Organism: Homo sapiens
Source: DGIdb

Targets (16):
- TUBB2B (tubulin beta 2B class IIb): inhibitor; ChEMBL
- TUBA3C (tubulin alpha 3c): inhibitor; ChEMBL
- TUBA1C (tubulin alpha 1c): inhibitor; ChEMBL
- TUBB1 (tubulin beta 1 class VI): inhibitor; ChEMBL
- TUBB2A (tubulin beta 2A class IIa): inhibitor; ChEMBL
- TUBB6 (tubulin beta 6 class V): inhibitor; ChEMBL
- TUBA1B (tubulin alpha 1b): inhibitor; ChEMBL
- TUBB (tubulin beta class I): inhibitor; ChEMBL
- TUBA1A (tubulin alpha 1a): inhibitor; ChEMBL
- TUBA4A (tubulin alpha 4a): inhibitor; ChEMBL
- TUBB4B (tubulin beta 4B class IVb): inhibitor; ChEMBL
- TUBB4A (tubulin beta 4A class IVa): inhibitor; ChEMBL
- TUBA3E (tubulin alpha 3e): inhibitor; ChEMBL
- TUBB8 (tubulin beta 8 class VIII): inhibitor; ChEMBL
- TUBB3 (tubulin beta 3 class III): inhibitor; ChEMBL
- TNFRSF17 (TNF receptor superfamily member 17): antibody, binder; ChEMBL, GuideToPharmacology
